# positive regulation of endoplasmic reticulum stress-induced intrinsic apoptotic signaling pathway (GO:1902237)

Organism: Homo sapiens
Source: miEAA, GO Annotations indirect mature

microRNAs (284):
hsa-miR-125b-5p hsa-miR-208b-3p hsa-miR-1255b-2-3p hsa-miR-599 hsa-miR-5583-3p hsa-miR-3688-3p hsa-miR-518d-5p hsa-miR-125b-2-3p hsa-miR-26a-5p hsa-miR-6878-5p hsa-miR-8057 hsa-miR-363-3p hsa-miR-3617-5p hsa-miR-192-5p hsa-miR-144-3p hsa-miR-27a-3p hsa-miR-1266-5p hsa-miR-146b-5p hsa-miR-423-3p hsa-miR-221-3p hsa-miR-568 hsa-miR-4653-3p hsa-miR-934 hsa-miR-4714-3p hsa-miR-6778-5p
hsa-miR-25-3p hsa-miR-548ar-3p hsa-miR-3609 hsa-miR-877-3p hsa-miR-5580-3p hsa-miR-5697 hsa-miR-570-3p hsa-miR-5700 hsa-miR-1284 hsa-miR-1185-1-3p hsa-miR-4763-3p hsa-miR-6827-5p hsa-miR-589-5p hsa-miR-942-5p hsa-miR-195-5p hsa-miR-641 hsa-miR-331-3p hsa-miR-4795-3p hsa-miR-5683 hsa-miR-7845-5p hsa-miR-4424 hsa-miR-5000-3p hsa-miR-590-3p hsa-miR-200c-3p hsa-let-7f-5p
hsa-miR-488-3p hsa-miR-3191-5p hsa-miR-4495 hsa-miR-520c-5p hsa-miR-142-3p hsa-miR-429 hsa-miR-4775 hsa-miR-340-5p hsa-miR-548ah-5p hsa-miR-190a-3p hsa-miR-335-3p hsa-miR-548a-3p hsa-miR-106a-5p hsa-miR-16-1-3p hsa-miR-3942-3p hsa-miR-518e-5p hsa-miR-4528 hsa-miR-6874-3p hsa-miR-548f-3p hsa-miR-92b-5p hsa-let-7b-5p hsa-let-7e-5p hsa-miR-3185 hsa-miR-3688-5p hsa-miR-633
hsa-miR-215-5p hsa-miR-1294 hsa-miR-4517 hsa-miR-202-3p hsa-miR-148a-3p hsa-let-7i-5p hsa-miR-29a-5p hsa-miR-519d-3p hsa-miR-4500 hsa-miR-3129-3p hsa-miR-335-5p hsa-miR-7159-5p hsa-miR-892b hsa-miR-208a-3p hsa-miR-548az-3p hsa-miR-6083 hsa-miR-519a-5p hsa-miR-92b-3p hsa-miR-148b-5p hsa-miR-4460 hsa-miR-24-3p hsa-miR-30e-3p hsa-miR-1185-2-3p hsa-miR-548v hsa-miR-4316
hsa-miR-577 hsa-miR-494-3p hsa-miR-5003-3p hsa-miR-27b-3p hsa-miR-1277-5p hsa-miR-214-3p hsa-miR-2116-5p hsa-miR-526b-3p hsa-miR-26b-5p hsa-miR-193b-3p hsa-miR-4436a hsa-miR-8064 hsa-miR-518f-5p hsa-miR-4698 hsa-miR-122b-5p hsa-miR-10b-5p hsa-miR-146a-5p hsa-miR-5587-5p hsa-miR-93-5p hsa-miR-8085 hsa-miR-6788-5p hsa-miR-30a-3p hsa-miR-181b-5p hsa-miR-8087 hsa-miR-30c-1-3p
hsa-miR-4645-3p hsa-miR-1537-3p hsa-miR-1207-5p hsa-miR-3646 hsa-miR-4481 hsa-miR-4699-3p hsa-miR-511-3p hsa-miR-105-5p hsa-miR-106b-5p hsa-miR-4762-3p hsa-miR-552-5p hsa-miR-4524a-3p hsa-miR-6792-5p hsa-miR-197-3p hsa-miR-4458 hsa-miR-4502 hsa-miR-4509 hsa-miR-223-5p hsa-let-7a-5p hsa-miR-323a-3p hsa-miR-548ba hsa-miR-8084 hsa-miR-380-3p hsa-miR-5692c hsa-miR-655-3p
hsa-miR-337-5p hsa-miR-5011-5p hsa-miR-4777-5p hsa-miR-622 hsa-miR-34a-5p hsa-miR-4275 hsa-miR-1298-5p hsa-miR-574-5p hsa-miR-4716-5p hsa-miR-2053 hsa-miR-4433a-3p hsa-miR-8076 hsa-miR-4742-3p hsa-miR-4518 hsa-miR-15b-3p hsa-miR-708-3p hsa-miR-488-5p hsa-miR-5583-5p hsa-let-7d-5p hsa-miR-101-5p hsa-miR-3684 hsa-miR-3924 hsa-miR-548ag hsa-miR-499a-5p hsa-miR-888-5p
hsa-miR-5582-3p hsa-miR-3120-3p hsa-miR-135a-3p hsa-miR-4465 hsa-miR-20a-5p hsa-miR-30d-3p hsa-miR-587 hsa-miR-9-5p hsa-miR-374c-5p hsa-miR-448 hsa-miR-211-5p hsa-miR-411-3p hsa-miR-181d-5p hsa-miR-576-3p hsa-miR-4760-3p hsa-miR-548e-3p hsa-miR-187-5p hsa-miR-101-3p hsa-miR-4677-5p hsa-miR-96-5p hsa-miR-4796-3p hsa-miR-523-5p hsa-miR-648 hsa-miR-4738-3p hsa-miR-519b-5p
hsa-miR-8067 hsa-miR-7153-5p hsa-miR-3664-3p hsa-miR-7848-3p hsa-miR-504-5p hsa-let-7f-2-3p hsa-miR-20b-5p hsa-miR-496 hsa-miR-4745-5p hsa-miR-297 hsa-miR-19a-3p hsa-miR-548ai hsa-miR-98-5p hsa-miR-7-5p hsa-miR-22-5p hsa-miR-203b-5p hsa-miR-181c-5p hsa-miR-374b-3p hsa-miR-19b-3p hsa-miR-495-3p hsa-miR-6508-5p hsa-miR-3161 hsa-miR-5591-3p hsa-miR-3651 hsa-miR-5589-5p
hsa-miR-92a-3p hsa-miR-6502-3p hsa-miR-6750-3p hsa-miR-6867-5p hsa-miR-200b-3p hsa-miR-6074 hsa-miR-32-5p hsa-miR-8063 hsa-miR-140-5p hsa-miR-222-3p hsa-miR-339-5p hsa-miR-3192-3p hsa-miR-522-5p hsa-miR-4744 hsa-miR-4432 hsa-miR-379-3p hsa-miR-570-5p hsa-miR-452-3p hsa-miR-505-3p hsa-miR-5688 hsa-miR-1297 hsa-miR-301b-3p hsa-let-7g-5p hsa-miR-4700-3p hsa-miR-3169
hsa-miR-624-3p hsa-miR-569 hsa-miR-186-5p hsa-miR-6731-5p hsa-miR-367-3p hsa-miR-17-5p hsa-miR-6718-5p hsa-miR-1233-5p hsa-miR-519c-5p hsa-miR-128-3p hsa-miR-660-5p hsa-miR-526a-5p hsa-miR-30c-2-3p hsa-miR-548c-3p hsa-miR-3662 hsa-miR-5692a hsa-miR-92a-2-5p hsa-miR-1244 hsa-miR-301a-3p hsa-miR-5692b hsa-let-7c-5p hsa-miR-4307 hsa-miR-10a-5p hsa-miR-181a-5p hsa-miR-643
hsa-miR-4524b-3p hsa-miR-505-5p hsa-miR-7853-5p hsa-miR-193a-3p hsa-miR-18a-3p hsa-miR-3065-5p hsa-miR-375-3p hsa-miR-26b-3p hsa-miR-4284
